# negative regulation of mast cell proliferation

Organism: Mus musculus
Source: Gene Ontology annotations
Aspect: biological process
Evidence codes: IMP mutant phenotype

Any process that stops, prevents or reduces the rate or extent of mast cell proliferation.

Genes annotated directly (2):
- Lyn (Lyn proto-oncogene, Src family tyrosine kinase): involved in, IMP PMID:14525964
- Enpp3 (ectonucleotide pyrophosphatase/phosphodiesterase 3): involved in, IMP PMID:25692702

Identifier: GO:0070667
Synonyms: down regulation of mast cell proliferation; down-regulation of mast cell proliferation; downregulation of mast cell proliferation
Parent terms: is a negative regulation of leukocyte proliferation; is a regulation of mast cell proliferation
Regulates: negatively regulates mast cell proliferation
